Organism: Homo sapiens
Source: Probes & Drugs

Targets (18):
- CA: biochemical pActivity 7.05; cellular pActivity 7.05
- CA1 (carbonic anhydrase 1): biochemical pActivity 5.22
- CA12 (carbonic anhydrase 12): biochemical pActivity 7.96
- CA13 (carbonic anhydrase 13): biochemical pActivity 7.3
- CA14 (carbonic anhydrase 14): biochemical pActivity 7.1
- CA15: biochemical pActivity 7.14
- CA2 (carbonic anhydrase 2): biochemical pActivity 7.16
- CA4 (carbonic anhydrase 4): biochemical pActivity 6.47
- CA5A (carbonic anhydrase 5A): biochemical pActivity 5.03
- CA5B (carbonic anhydrase 5B): biochemical pActivity 5.48
- CA6 (carbonic anhydrase 6): biochemical pActivity 5.99
- CA7 (carbonic anhydrase 7): biochemical pActivity 6.82
- CA9 (carbonic anhydrase 9): biochemical pActivity 6.54
- CAN2: biochemical pActivity 6.15
- CYNT: biochemical pActivity 6.3
- MTCA1: biochemical pActivity 5.11
- MTCA2: biochemical pActivity 4.49
- NCE103: biochemical pActivity 6.14

Compound: PD129785
